# sulfite oxidase activity

Organism: Aspergillus nidulans FGSC A4
Source: Gene Ontology annotations
Aspect: molecular function
Evidence codes: IBA biological aspect of ancestor

Catalysis of the reaction: H2O + O2 + sulfite = H2O2 + H+ + sulfate.

Genes annotated directly (2):
- ANIA_08058 (putative sulfite oxidase): enables, IBA
- ANIA_08449 (putative nitrate reductase): enables, IBA

Identifier: GO:0008482
Synonyms: sulphite oxidase activity
Parent terms: is a oxidoreductase activity, acting on a sulfur group of donors, oxygen as acceptor
